Transcription factor: ZNF221 (zinc finger protein 221)
Species: Homo sapiens
Database: ChEA3 tissue library, all tissues
Content: genes co-expressed with the factor in samples of this tissue

Co-expressed genes (300):
SAA3P RP11-101E5.7 RP11-113K21.1 HMGB3P4 MCM6 TPM3P4 ZBTB48 IPO9 MLLT10 MORF4L1P1 ABITRAM KLF12 RP11-632C17__A.1 MRGBP TMCC1 PSMC5 AC005517.3 TIMELESS SPECC1L ZWINT SAP130 RSRC1 EXO5 BTRC C1QL2
CLCN6 RAB3IP ZNF605 PDE8A GINS4 ARMH4 SOX5 COL4A6 TRIM26 TULP3 ATP5PBP1 RP11-454L9.2 SAYSD1 THAP5P1 CHKB RP3-468K18.5 DEFB122 RGS12 CRHR2 ZNF658B EZH2 RDH10 PRELID2 RPS15AP10 CZIB
AADAT DTX4 CEP95 ZIM2 SYT6 PTPRM OXSR1 ELMO2P1 CA5BP1 RP11-456J20.1 TGM5 AC074141.1 RPL13AP6 ZNF586 MEA1 RP11-549L6.2 SNRNP35 ZNF551 ZNF577 IVD GANC PDZD7 DBNL ZNF226 CEP104
OBSCN-AS1 DIRC3 ZNF528 EXT2 ERVK3-1 RP11-834C11.7 RP11-576C12.1 RBBP6 CNTNAP3B RP11-466F5.4 BIVM ZNF236 EIF4ENIF1 TVP23BP1 NRF1 HELLS ZSWIM7 TRNAU1AP CDH7 FTLP10 CFAP20 GPR63 FIGNL1 LA16C-431H6.6 AC243756.1
KIF22 KRT18P31 PCDH8 IGHVII-28-2 SFSWAP RP11-62H7.2 PRR14L AC004980.9 ZNF658 RPL35AP31 RANBP17 ZNF37A ATG5 RP11-147I3.1 DPY19L2 RP11-168A11.4 DZANK1 NDST4 TRIM60P14 PBDC1 CHST10 STON1-GTF2A1L FHOD1 C9orf72 TUT4
TRMT44 GIN1 RPL10AP1 WBP11P1 TMEM260 RCVRN AGGF1P8 HNRNPA1P26 ABRAXAS2 TMEM87B HTR3B TTC34 IGBP1P4 ESYT1 CNTNAP3 MMGT1 ZBTB41 AHI1 LNPEP CTR9 RP11-80H18.3 MPST VPS13A HYPK ANKRD18B
TICRR HDHD2 PATE2 PPIAL4E GMEB1 ARHGAP42P4 CNOT11 FASTKD5 PEX11B SOX3 RP1-76C18.1 FAM163A DPF2 ERI1 BZW2 ISCA2 SBK1 TIGD6 GDAP1 STX17 RP11-402K9.1 TREH CLCN3P1 RHOQP2 SETBP1
DIP2C-AS1 COIL HDAC6 GALNTL5 ATE1OSP SLC19A4P SIDT2 OR6K1P ZNF141 POMZP3 CYP27C1 URI1 RPAIN DNAJB13 AL365202.1 ARID1A MSANTD1 XRCC4 CCDC62 CDH8 PRSS40A RP11-395C3.1 CTD-2116N17.1 PPIH ZNF160
DUX4L26 RP11-366M4.11 TMEM80 JAKMIP2 PABPC4L GPR75-ASB3 DAB1 ZNF717 ST8SIA2 ZNF962P ZNF555 OLA1P3 DMWD CATSPERB AP000687.1 KB-1980E6.2 BMERB1 SLC14A2 EPB41L4A RUNDC1 NOS2P3 KRCC1 STRC BAG5 DDX50P1
COX7B2 ZNF19 MYO16 GLI2 PCDHB14 PCDHGA6 CCNF RP11-646I6.3 PLEKHD1 C1orf146 ITGB1BP1 EFCAB12 TLE1 NINL SPACA6 VSTM1 RPS4XP18 RP11-134E15.2 KANSL1 PPP5D1P GPR6 RIMS1 PCDHGA8 CYP3A43 AC083899.1
CTD-3105H18.14 KLHL22 AC019097.7 BTBD8 GNG3 ZBTB25 SIAH3 BLTP1 ZNF486 HCAR1 FAM204A BCL2L15 GPR26 TSSC2 CTD-2206N4.4 PWP1 RAD18 ZNF599 DACH1 AC074141.3 ZCWPW2 BCL2L2-PABPN1 DNAJC8 CTD-2547L16.3 ERCC6L2
UNGP1 RASIP1 OTUD3 MORN3 RP11-142L4.2 ZNF519 IL40 DYNLT1 AP006285.1 AP006285.2 IZUMO2 TMEM17 TMEM116 SYDE2 AP4E1 ABC7-42418200C9.1 KMT2E YY1 CCDC24 ZNF713 MMS22L VPS35L MRPL15 CTB-167G5.6 KNSTRN
